# Metabolism: lipid: transcriptional regulator

Organism: Caenorhabditis elegans
Source: WormCat

Genes (2):
- nhr-49 (NR LBD domain-containing protein;Nuclear hormone receptor family member nhr-49)
- sbp-1 (Processed sterol regulatory element binding protein sbp-1)
